microRNA set: regulation of chemokine (C-X-C motif) ligand 2 production (GO:2000341)
Species: Mus musculus
Database: miEAA, GO Annotations indirect mature

microRNAs (20):
mmu-miR-124-3p, mmu-miR-128-3p, mmu-miR-129-5p, mmu-miR-150-5p, mmu-miR-17-5p, mmu-miR-181a-5p, mmu-miR-1897-5p, mmu-miR-203-3p, mmu-miR-223-3p, mmu-miR-31-5p, mmu-miR-329-3p, mmu-miR-335-3p, mmu-miR-34a-5p, mmu-miR-34b-5p, mmu-miR-362-3p, mmu-miR-425-5p, mmu-miR-466q, mmu-miR-489-3p, mmu-miR-5101, mmu-miR-692
